Organism: Sus scrofa
Source: miEAA, miRBase Cluster precursor

microRNAs (3):
- ssc-mir-125b-1
- ssc-let-7a-1
- ssc-mir-100

microRNA set: chr9 54334908 54383461
